# oxidoreductase activity, acting on metal ions, NAD or NADP as acceptor

Organism: Gallus gallus
Source: Gene Ontology annotations
Aspect: molecular function
Evidence codes: IEA electronic annotation

Catalysis of an oxidation-reduction in which the metal ion is reduced and NAD+ or NADP+ acts as an electron acceptor.

Genes annotated directly (1):
- MTRR (5-methyltetrahydrofolate-homocysteine methyltransferase reductase): enables, IEA

Further genes annotated to more specific terms (4):
MMACHC, STEAP4, STEAP2, STEAP3

Identifier: GO:0016723
Parent terms: is a oxidoreductase activity, acting on metal ions
Child terms with annotated genes: cupric reductase (NADH) activity (3); [methionine synthase] reductase (NADPH) activity (1); cyanocobalamin reductase (cyanide-eliminating) (NADP+) activity (1); ferric iron reductase activity (3)
